Relations of Homo sapiens RPL34 in MSigDB transcription factor motif sets, through Pathway Commons

RPL34 has its expression controlled by ATP12A; ELF1; GABPA; GABPB1; GABPB2; HNF4A; LEF1; VSX1.